GO0048566 embryonic digestive tract development
Homo sapiens, miEAA, miRWalk GO mature

microRNAs (35):
- hsa-miR-103a-3p
- hsa-miR-744-5p
- hsa-miR-16-2-3p
- hsa-miR-484
- hsa-miR-148b-3p
- hsa-miR-93-5p
- hsa-miR-320a-3p
- hsa-miR-26b-5p
- hsa-miR-140-5p
- hsa-miR-423-5p
- hsa-miR-203a-3p
- hsa-miR-21-5p
- hsa-miR-155-5p
- hsa-miR-193b-3p
- hsa-miR-615-3p
- hsa-miR-204-5p
- hsa-miR-98-5p
- hsa-miR-1301-3p
- hsa-miR-20a-5p
- hsa-miR-141-3p
- hsa-miR-107
- hsa-miR-375-3p
- hsa-miR-182-5p
- hsa-miR-92a-3p
- hsa-miR-19a-3p
- hsa-miR-10a-5p
- hsa-miR-16-5p
- hsa-miR-146a-5p
- hsa-let-7e-5p
- hsa-miR-25-3p
- hsa-miR-17-5p
- hsa-miR-1-3p
- hsa-miR-335-5p
- hsa-miR-124-3p
- hsa-miR-31-5p
